# hypogonadotropic hypogonadism 1 with or without anosmia

Organism: Danio rerio
Source: Alliance of Genome Resources disease annotations
Evidence codes: IEA electronic annotation

A hypogonadotropic hypogonadism that has material basis in mutation in the KAL1 gene on chromosome Xp22.3, sometimes in association with mutation in another gene.

Associated genes (2):
- anos1a (anosmin 1a): implicated via orthology, IEA based on ANOS1 (Hsa)
- anos1b (anosmin 1b): implicated via orthology, IEA based on ANOS1 (Hsa)

Identifier: DOID:0090094
Synonyms: ANOS1-RELATED CONDITION; HH1; hypogonadotropic hypogonadism 1 with or without anosmia (Kallmann syndrome 1); KAL1; Kallmann syndrome 1; Kallmann syndrome type 1, X-linked
Parent terms: is a X-linked recessive disease; is a Kallmann syndrome
